Pathway: Protein Synthesis: Glutamine
Species: Rattus norvegicus
Database: SMPDB, Enrichment Map gene sets
Identifier: SMP0111862
Note: members projected from human orthologs

Genes (61):
Fau, LOC100360522, Qars1, Rack1, Rpl10, Rpl11, Rpl13, Rpl13a, Rpl14, Rpl15, Rpl17, Rpl18, Rpl18a, Rpl19, Rpl22, Rpl23, Rpl23a, Rpl24, Rpl26, Rpl27, Rpl27a, Rpl28, Rpl3, Rpl30, Rpl31,
Rpl32, Rpl34, Rpl35, Rpl35a, Rpl37, Rpl39, Rpl4, Rpl7, Rpl8l1, Rplp0, Rplp2, Rps10, Rps11, Rps12, Rps14, Rps15a, Rps16l1, Rps17l2, Rps18l1, Rps19, Rps2, Rps20l2, Rps21, Rps23, Rps25,
Rps26, Rps27, Rps29, Rps3, Rps3a, Rps5, Rps6, Rps7, Rps8, Rpsa, Uba52
